Organism: Drosophila melanogaster
Source: FlyBase phenotype annotations (phenotypic class, or the anatomical structure affected)

Genes whose perturbation gives this phenotype (1):
- tt (tilt): tt<1> PMID:40747252

Phenotype: campaniform sensillum L3-3 of wing vein L3
Distal most of the three dorsal campaniform sensilla of wing vein L3. It is a large circular sensillum, with a high profile and a distinct discontinuity between the dome and socket.
Identifier: FBbt:00004089
Synonyms: d.L.III 3; distal sensillum; L3-3; sensillum campaniformium L3-3 of wing vein L3
Parent terms: is a wing campaniform sensillum; part of wing vein L3
